microRNA set: positive regulation of membrane permeability
Species: Homo sapiens
Database: miEAA, miRPathDB GO Biological process mature

microRNAs (23):
hsa-miR-106b-5p hsa-miR-125a-5p hsa-miR-148a-3p hsa-miR-15a-5p hsa-miR-193a-3p hsa-miR-193b-3p hsa-miR-205-5p hsa-miR-21-5p hsa-miR-214-3p hsa-miR-221-3p hsa-miR-26a-5p hsa-miR-27a-3p hsa-miR-29a-3p hsa-miR-29b-3p hsa-miR-30a-3p hsa-miR-30e-3p hsa-miR-33b-5p hsa-miR-34a-5p hsa-miR-3606-3p hsa-miR-429 hsa-miR-513a-3p hsa-miR-513c-3p hsa-miR-92a-3p
